# death-inducing signaling complex

Organism: Homo sapiens
Source: Harmonizome dataset GO Cellular Component Annotations 2023
Set type: cellular component
Association: gene-cellular component associations from curated gene annotations
Measurement: association by literature curation

A protein complex formed by the association of signaling proteins with a death receptor upon ligand binding. The complex includes procaspases and death domain-containing proteins in addition to the ligand-bound receptor, and may control the activation of caspases 8 and 10. (Gene Ontology, GO_0031264)

Genes (8):
TRADD RIPK1 CFLAR FAS FAF1 FADD CASP10 CASP8

Link: http://amigo.geneontology.org/amigo/term/GO:0031264
